Compound: PD226662
Species: Homo sapiens
Database: Probes & Drugs

Targets (8):
- ALDH1A1 (aldehyde dehydrogenase 1 family member A1): biochemical pActivity 4.85
- UBA2 (ubiquitin like modifier activating enzyme 2): biochemical pActivity 5.5
- SAE1 (SUMO1 activating enzyme subunit 1): biochemical pActivity 5.5
- PHKA2 (phosphorylase kinase regulatory subunit alpha 2): biochemical pActivity 5.0
- MAPT (microtubule associated protein tau): biochemical pActivity 4.95
- KDM4E (lysine demethylase 4E): biochemical pActivity 4.6
- POLB (DNA polymerase beta): biochemical pActivity 4.7
- RECQL (RecQ like helicase): biochemical pActivity 4.65
